Organism: Candida dubliniensis CD36
Source: Gene Ontology annotations
Aspect: biological process
Evidence codes: IEA electronic annotation

Genes annotated directly (1):
- CD36_61150 (tyrosine--tRNA ligase): acts upstream of or within, IEA

GO term: tyrosyl-tRNA aminoacylation
The process of coupling tyrosine to tyrosyl-tRNA, catalyzed by tyrosyl-tRNA synthetase. The tyrosyl-tRNA synthetase is a class-I synthetase. The activated amino acid is transferred to the 2'-OH group of a tyrosine-accetping tRNA. The 2'-O-aminoacyl-tRNA will ultimately migrate to the 3' position via transesterification.
Identifier: GO:0006437
Parent terms: is a tRNA aminoacylation for protein translation
